glutamate receptor clustering (GO:0097688)
Drosophila melanogaster, FlyEnrichr library GO Biological Process GeneRIF

Set type: genes linked to the term through PubMed papers that mention both

Genes (9):
cac cher dlg1 GluRIIA Mad Neto Nrx-1 Pak RhoGAP100F
